# RAB9A

Organism: Homo sapiens
Source: miEAA, miRTarBase mature

microRNAs (30):
- hsa-miR-1289
- hsa-miR-129-5p
- hsa-miR-1304-5p
- hsa-miR-1307-3p
- hsa-miR-3140-3p
- hsa-miR-3147
- hsa-miR-3198
- hsa-miR-4284
- hsa-miR-4294
- hsa-miR-4309
- hsa-miR-4425
- hsa-miR-4497
- hsa-miR-450b-3p
- hsa-miR-4638-5p
- hsa-miR-4772-3p
- hsa-miR-5089-5p
- hsa-miR-548az-5p
- hsa-miR-548t-5p
- hsa-miR-6134
- hsa-miR-6511b-5p
- hsa-miR-6513-5p
- hsa-miR-6728-5p
- hsa-miR-6741-3p
- hsa-miR-6807-5p
- hsa-miR-6811-5p
- hsa-miR-6880-5p
- hsa-miR-6890-3p
- hsa-miR-769-3p
- hsa-miR-7854-3p
- hsa-miR-8055
